# heterochromatin organization

Organism: Mus musculus
Source: miEAA, miRPathDB GO Biological process mature

microRNAs (1):
mmu-miR-501-5p
